Set: GOCC_U11_U12_SNRNP
Species: Homo sapiens
Database: MSigDB 2026.2.Hs, GO cellular component
Description: U11/U12 snRNP
Exact source: GO:0034693

Members (21):
PDCD7, RNPC3, SF3B1, SF3B2, SF3B3, SF3B4, SF3B5, SF3B6, SNRNP25, SNRNP35, SNRNP48, SNRPB, SNRPD1, SNRPD2, SNRPD3, SNRPE, SNRPF, SNRPG, ZCRB1, ZMAT5, ZRSR2
